GNG8 (Homo sapiens): relations recorded in MSigDB transcription factor motif sets

GNG8 has its expression controlled by GTF3A; LEF1; LMO2; MYOD1; MYOG; NHLH1; REPIN1; SRF; TCF3; ZEB1.